Disease: hydroxyprolinemia
Species: Saccharomyces cerevisiae S288C
Database: Alliance of Genome Resources disease annotations
Description: An amino acid metabolic disorder that is characterized by elevated hydroxyproline levels, caused by a deficiency of the hydroxyproline oxidase enzyme resulting in deficient degradation of hydroxyproline, and that has material basis in homozygous or compound heterozygous mutation in the proline dehydrogenase-2 (PRODH2) gene on chromosome 19q13.
Identifier: DOID:0051100
Synonyms: 4-Hydroxy-L-Proline Oxidase Deficiency
Parent terms: is a autosomal recessive disease; is a amino acid metabolic disorder
Evidence codes: IEA electronic annotation

Associated genes (1):
- PUT1 (proline dehydrogenase): implicated via orthology, IEA based on PRODH2 (Hsa)
